Organism: Homo sapiens
Source: DisGeNET, all sources
Class: Disease or Syndrome

Score below 0.1, mostly text-mined (14):
BCL2, CASP3, TNFRSF8, EXT1, GBP1, GZMB, HLA-DPA1, HLA-DPB1, IFI27, IL3RA, CXCL10, MPO, TRBV20OR9-2, PDLIM7

Disease: Histiocytic Necrotizing Lymphadenitis
UMLS: C0398367
